Relations of Homo sapiens ACAP1 in MSigDB transcription factor motif sets, through Pathway Commons

ACAP1 has its expression controlled by ETS1; ETS2; LMO2; MAZ; MYOD1; TCF3.